Organism: Homo sapiens
Source: Harmonizome dataset PFOCR Pathway Figure Associations 2023
Set type: pathway

Genes (9):
ATM, ATR, CCNB2, CD2, CDC25A, CDK2, CDKN2D, SKP2, SMAD4

Gene list: PMC1929113__F6
Upregulation of cyclins and CDKs in melanoma cells (Pathway Figure Optical Character Recognition, )
Study: PMC1929113
Link: https://pfocr.wikipathways.org/figures/PMC1929113__F6.html
